hydrolethalus syndrome
Xenopus laevis, Alliance of Genome Resources disease annotations

A syndrome characterized by multiple fetal developmental defects including polydactyly and central nervous system malformations that results from a single amino acid mutation of D211G of the HYLS1 gene which plays a central role in cilia formation.

Identifier: DOID:0050779
Synonyms: Salonen-Herva-Norio syndrome
Parent terms: is a autosomal recessive disease; is a hydrocephalus; is a polydactyly; is a congenital heart disease; is a syndrome; is a Congenital Hand Deformities
Child terms with annotated genes: hydrolethalus syndrome 1 (2); hydrolethalus syndrome 2 (1)
Evidence codes: IEA electronic annotation

Associated genes (2):
- hyls1.L (centriolar and ciliogenesis associated L homeolog): implicated via orthology, IEA based on HYLS1 (Hsa)
- hyls1.S (centriolar and ciliogenesis associated S homeolog): implicated via orthology, IEA based on HYLS1 (Hsa)

Further genes annotated to more specific terms (1):
- kif7.L (kinesin family member 7 L homeolog)
